Lepidic Predominant Adenocarcinoma
Homo sapiens, DisGeNET, all sources

UMLS: C4049711
Class: Neoplastic Process

Score below 0.1, mostly text-mined (46):
LPA LPAR3 CD34 LPAR1 EGFR ENPP2 SMG1 AR BAK1 BCL2L1 KLF9 CDH1 COL4A5 GJA1 LPAR4 ICAM1 CXCL8 IL11 MUC1 MUC6 P2RX7 PITX2 PLA2G1B PLA2G2A RET
CCL2 TTF1 VEGFA VEGFC EZR MIA PLA2G6 TP63 BECN1 PROM1 CLDN10 CLDN1 LPAR2 LPAR6 RGS19 PDPN ARHGEF12 LPAR5 SLC2A10 FMNL2 IS1
